Organism: Rattus norvegicus
Source: miEAA, miRWalk GO mature

microRNAs (1):
- rno-miR-34a-5p

microRNA set: GO0007194 negative regulation of adenylate cyclase activity
